Cell type: Cardiomyocyte, Pluripotent stem cell
Species: Homo sapiens
Database: CellMarker 2.0
Cell Ontology: CL:0000746
Papers: Efficient and scalable purification of cardiomyocytes from human embryonic and induced pluripotent stem cells by VCAM1 surface expression. PloS one 2011 (PMID 21876760) | SIRPA is a specific cell-surface marker for isolating cardiomyocytes derived from human pluripotent stem cells. Nature biotechnology 2011 (PMID 22020386)
Tissue: Pluripotent stem cell
Condition: normal

Marker genes (2):
- SIRPA (signal regulatory protein alpha): experiment (PMID 22020386)
- VCAM1 (vascular cell adhesion molecule 1): reported as CD106; experiment (PMID 21876760)
